Kinase: PRKX (protein kinase cAMP-dependent X-linked catalytic subunit)
Species: Homo sapiens
Database: KEA3, PhosD.All library
Content: substrates predicted by PhosD

Predicted substrates (37):
- PKD2 (polycystin 2, transient receptor potential cation channel)
- MAPK6 (mitogen-activated protein kinase 6)
- SRC (SRC proto-oncogene, non-receptor tyrosine kinase)
- DYRK1B (dual specificity tyrosine phosphorylation regulated kinase 1B)
- CDK4 (cyclin dependent kinase 4)
- GSK3B (glycogen synthase kinase 3 beta)
- PRKACA (protein kinase cAMP-activated catalytic subunit alpha)
- SMAD7 (SMAD family member 7)
- TGFBR1 (transforming growth factor beta receptor 1)
- MARK2 (microtubule affinity regulating kinase 2)
- SMAD5 (SMAD family member 5)
- PRKX (protein kinase cAMP-dependent X-linked catalytic subunit)
- NUAK1 (NUAK family kinase 1)
- ABL1 (ABL proto-oncogene 1, non-receptor tyrosine kinase)
- ACVR1 (activin A receptor type 1)
- BMPR1A (bone morphogenetic protein receptor type 1A)
- PRKACB (protein kinase cAMP-activated catalytic subunit beta)
- CDK2 (cyclin dependent kinase 2)
- ACVR1B (activin A receptor type 1B)
- CSNK2A1 (casein kinase 2 alpha 1)
- PRKAR2A (protein kinase cAMP-dependent type II regulatory subunit alpha)
- SMAD6 (SMAD family member 6)
- MCRS1 (microspherule protein 1)
- WNK1 (WNK lysine deficient protein kinase 1)
- JAK2 (Janus kinase 2)
- RPS6KA5 (ribosomal protein S6 kinase A5)
- BMPR2 (bone morphogenetic protein receptor type 2)
- MAP3K7 (mitogen-activated protein kinase kinase kinase 7)
- SMAD1 (SMAD family member 1)
- PRKAR1A (protein kinase cAMP-dependent type I regulatory subunit alpha)
- SMAD4 (SMAD family member 4)
- PRKAR2B (protein kinase cAMP-dependent type II regulatory subunit beta)
- FYN (FYN proto-oncogene, Src family tyrosine kinase)
- DYRK1A (dual specificity tyrosine phosphorylation regulated kinase 1A)
- PRKAR1B (protein kinase cAMP-dependent type I regulatory subunit beta)
- EGFR (epidermal growth factor receptor)
- SMAD2 (SMAD family member 2)
